Transcription factor: SHOX (SHOX homeobox)
Species: Homo sapiens
Database: ChEA3 tissue library, other lower GI
Content: genes co-expressed with the factor in samples of this tissue

Co-expressed genes (300):
HEPACAM, TSPAN10, LIN52, SNX22, SMARCA4, ZNF665, VPS53, RP11-229P13.2, PRRG3, KIF6, LA16C-431H6.6, MTDH, RASGRP4, CACNG8, C12orf43, EIF5B, NRDE2, DNAJC7, SFSWAP, KLK11, TMEM156, LARP1B, TLCD3B, GBP1P1, CHAF1B,
AC073065.3, MGC2752, CICP27, DISP2, ZNF835, RP11-44M6.3, CWC25, PI4KB, DOCK8-AS1, CACNA1A, HMGB1P39, BRD3, TSLIG3C, HS3ST1, SYF2, MAPK9, AIRIM, DYNC1I2, CMTM7, SELENOS, C15orf40, UPF2, GPAA1P2, RASGRP3, ZNF716,
DNMT1, EIF3J, ZNF554, CCL16, PUS1, SH2D3A, C1orf35, SNRNP27, MRPL41, PFDN1, TRIM72, CTD-2651B20.5, SAG, GATD1, GIGYF2, ANKRD11, RP5-994D16.11, ZDHHC24, ZBTB8A, TRAPPC5, TRIM73, HINFP, CLPTM1L, POLR1G, C5AR2,
HNRNPM, POLR2J3, SPRYD4, H2AC19, SYAP1, EPS8L1, USHBP1, SCRG1, EIF2S2, WDR70, AC004019.10, NKAP, NMT1, GADD45GIP1, AS3MT, ATP5ME, FBXL18, MPLKIP, TLCD2, MORN3, GNB5, KCNA7, IFT54, DDX51, CIMIP5,
SOX4, SLC35E3, BRD4, METAP2, ZNF7, CATSPER2P1, CHST12, STAG3L2, ABCF1, MESD, NDUFV3, RAB13, ORAI2, SLC27A5, RP11-2I17.1, EMC3-AS1, CFDP1, SGO2, ZRSR2, GPR12, CTC-543D15.1, ZNF713, CSF2RA, TBC1D10B, CDK11B,
AARD, ZBTB25, TNFRSF9, PAAF1, ID1, SLC35E1, KCNG4, CMB9-22P13.1, KCNJ2, FCRL2, TMCO1, TCF25, RP11-566K19.12, NAT16, ZNF396, EFNA4, U2AF1L4, STPG1, PRR19, NARF, CTC-479C5.12, ZNF8, FAM133B, TMEM192, AHI1,
CWF19L2, UBXN11, CYP3A43, ATP5F1D, THOC5, DDX46, ASPSCR1, IGHMBP2, RNPC3, TMEM116, LTBR, ZNF101, PMS2P1, RPL32P3, PNPT1, YIPF4, IQCN, RP11-331G2.6, MPHOSPH8, EMX2, RP5-961K14.2, GTF2F1, CLBA1, P2RY11, FAAP20,
NHERF2, PDAP1, INO80B, FBXW4, RBM22P2, YTHDC1, ZNF688, CCDC174, RP11-365F18.3, RSBN1L, PRXL2C, LRRC69, ECI1, ARHGAP8, RIPPLY3, SPN, PSMD14, ICOSLG, EIF4E2, LDLRAD2, NBPF9, ZNF556, AP1M1, H2BC26, PLAAT3,
FAM110D, RSRC2, PTGES3L, DDX27, KRT7, E2F3P2, AAK1, SYNE4, DUSP23, METTL21A, TMEM134, NUBPL, MAGIX, MTND4P12, AFMID, UQCRQ, AC025335.1, RALY, RP4-701O16.5, MEFV, MTCO2P22, POLR1C, DFFA, SYT5, COX5B,
RFC1, GPR82, MTRNR2L4, POC1B-GALNT4, RASEF, CIAO3, ZNF302, DYNC2I1, MOBP, PIDD1, PEX26, TIMM50, NCALD, FTLP6, ANKRD20A1, RRAD, UQCRHL, COX19, NDUFA3, KNOP1, FKBP2, EID2B, TSLIG1, TRMT10B, RAD51C,
PPP1R13L, RP5-1187M17.10, SHROOM1, SLPI, HMGB1P5, MIF, AZU1, EMC3, GPS2, LRRC37A7P, GNPTG, GDPGP1, AC074019.2, AL928654.7, PLCXD1, HMG20B, ZBTB8B, RPL29P25, PSMD9, UBL5, CNR2, KCNJ5, PCDHA9, NUPR1, DRAXIN,
RP11-791G16.2, KB-1980E6.2, MRNIP, FCAR, CARS2, TBCA, ZMYND8, SYNPO2L, DALRD3, ZPR1, SMARCC1, TMA7, NPFFR1, GSDMA, CFAP97D1, CTB-134H23.3, MICU1, LIMS4, CASTOR1, IFI27, ZMAT2, CDK2AP2, FAM193A, GPATCH1, ECD
